# pontocerebellar hypoplasia type 1C

Organism: Xenopus tropicalis
Source: Alliance of Genome Resources disease annotations
Evidence codes: IEA electronic annotation

A pontocerebellar hypoplasia type 1 characterized by severe muscle weakness and failure to thrive apparent in the first months of life that has material basis in homozygous or compound heterozygous mutation in the EXOSC8 gene on chromosome 13q13.3.

Associated genes (1):
- exosc8 (exosome component 8): implicated via orthology, IEA based on EXOSC8 (Hsa)

Identifier: DOID:0112334
Synonyms: EXOSC8-RELATED CONDITION; HYPOMYELINATION WITH SPINAL MUSCULAR ATROPHY AND CEREBELLAR HYPOPLASIA; PCH1C
Parent terms: is a autosomal recessive disease; is a pontocerebellar hypoplasia type 1
